Organism: Homo sapiens
Source: miEAA, miRPathDB GO Biological process mature

microRNAs (3):
hsa-miR-582-5p, hsa-miR-7-1-3p, hsa-miR-126-3p

microRNA set: regulation of protein targeting
